# MP:0002864 abnormal ocular fundus morphology

Organism: Mus musculus
Source: Enrichr library MGI Mammalian Phenotype 2017
Set type: genes associated with a phenotype

Genes (22):
- Bbs4 (Bardet-Biedl syndrome 4)
- C1qtnf5 (C1q and tumor necrosis factor related protein 5)
- Crb1 (crumbs family member 1, photoreceptor morphogenesis associated)
- Crx (cone-rod homeobox)
- Ctnna1 (catenin alpha 1)
- Rho (rhodopsin)
- Gpr143 (G protein-coupled receptor 143)
- Lama1 (laminin, alpha 1)
- Lpcat1 (lysophosphatidylcholine acyltransferase 1)
- Mitf (melanogenesis associated transcription factor)
- Pde6a (phosphodiesterase 6A, cGMP-specific, rod, alpha)
- Pde6b (phosphodiesterase 6B, cGMP, rod receptor, beta polypeptide)
- Pitx3 (paired-like homeodomain transcription factor 3)
- Prkcq (protein kinase C, theta)
- Rom1 (rod outer segment membrane protein 1)
- Rp1 (retinitis pigmentosa 1 (human))
- Rpgr (retinitis pigmentosa GTPase regulator)
- Rxra (retinoid X receptor alpha)
- Slc24a5 (solute carrier family 24, member 5)
- THUMPD3-AS1
- Trp53 (transformation related protein 53)
- Vldlr (very low density lipoprotein receptor)
